# pronephric proximal straight tubule

Organism: Danio rerio
Source: ZFIN single-gene phenotypes, by affected structure or process
Aspect: zebrafish anatomy

Portion of the pronephric duct (or tubule as described by Wingert et al, 2007) which is just posterior to the proximal convoluted tubule.

Genes whose perturbation gives this phenotype (20):
- ocrl (OCRL inositol polyphosphate-5-phosphatase): (decreased amount) ocrl<umc5Tg/umc5Tg> ZDB-PUB-191106-4
- gldc (glycine decarboxylase): (multi-ciliated epithelial cell increased distribution) WT + MO1-gldc + MO2-gldc ZDB-PUB-221224-9
- irx2a (iroquois homeobox 2a): (pronephric nephron tubule epithelial cell differentiation increased occurrence) TU + MO2-irx2a ZDB-PUB-190425-10; (increased length) TU + MO2-irx2a ZDB-PUB-190425-10
- elovl1b (ELOVL fatty acid elongase 1b): (decreased distribution) WT + MO1-elovl1b ZDB-PUB-160415-3
- irx3b (iroquois homeobox 3b): (epithelial cell increased length) nz1Tg + MO1-irx3b ZDB-PUB-181106-27; (decreased width) nz1Tg + MO1-irx3b ZDB-PUB-181106-27
- sim1a (SIM bHLH transcription factor 1a): (absent) TU + MO1-sim1a ZDB-PUB-141230-12; (absent) TU + MO1-sim1a ZDB-PUB-161221-3; (decreased size) TU + MO2-sim1a ZDB-PUB-141230-12; 3 more
- cyp26a1 (cytochrome P450 family 26 subfamily A member 1): (increased distribution) TU + MO1-cyp26a1 ZDB-PUB-160715-7
- prl (prolactin): (vH ionocyte decreased amount) prl<ihb182/ihb182> ZDB-PUB-160105-3; (vH ionocyte decreased amount) prl<ihb183/ihb183> ZDB-PUB-160105-3
- ptgs1 (prostaglandin-endoperoxide synthase 1): (multi-ciliated epithelial cell decreased distribution) TU + MO1-ptgs1 ZDB-PUB-190406-9
- tp53 (tumor protein p53): (mislocalised posteriorly) TU + MO1-tp53 ZDB-PUB-141230-12
- etv5a (ETS variant transcription factor 5a): (has fewer parts of type pronephric proximal straight tubule multi-ciliated epithelial cell) WT + MO1-etv5a ZDB-PUB-160202-11; (has fewer parts of type pronephric proximal straight tubule multi-ciliated epithelial cell) WT + MO5-etv5a ZDB-PUB-160202-11
- vhl (von Hippel-Lindau tumor suppressor): (endocytosis increased occurrence) vhl<hu2081/+>; vhl<hu2117/+>; s843Tg ZDB-PUB-180119-1; (cytoplasmic vesicle increased amount) vhl<hu2117/hu2117> ZDB-PUB-160805-1; (epithelial cell decreased amount) vhl<hu2117/hu2117> ZDB-PUB-160805-1; 16 more
- cdx4 (caudal type homeobox 4): (decreased length) cdx4<tv205c/tv205c> (TU) ZDB-PUB-071029-9
- dnaaf11 (dynein axonemal assembly factor 11): (dilated) dnaaf11<fa20r/fa20r> ZDB-PUB-090429-9; (dilated) WT + MO2-dnaaf11 ZDB-PUB-090429-9
- ptgs2a (prostaglandin-endoperoxide synthase 2a): (multi-ciliated epithelial cell decreased distribution) TU + MO1-ptgs2a ZDB-PUB-190406-9
- ppargc1a (peroxisome proliferator-activated receptor gamma, coactivator 1 alpha): (increased distribution) ppargc1a<sa13186/sa13186> ZDB-PUB-181127-81; (increased distribution) TU + MO1-ppargc1a ZDB-PUB-181127-81
- greb1l (GREB1 like retinoic acid receptor coactivator): (dilated) greb1l<sa1260/sa1260> ZDB-PUB-170726-13
- mecom (MDS1 and EVI1 complex locus): (distended) WT + MO3-mecom + MO4-mecom ZDB-PUB-140127-13
- wwtr1 (WW domain containing transcription regulator 1): (decreased length) sqet11Et + MO1-wwtr1 + MO4-tp53 ZDB-PUB-150808-10
- tfap2a (transcription factor AP-2 alpha): (pronephric nephron tubule epithelial cell differentiation occurrence) tfap2a<nt30/nt30>; x24Tg ZDB-PUB-190605-5

Identifier: ZFA:0001621
Synonyms: proximal straight tubules
Parent terms: is a anatomical entity; is a duct; part of pronephric duct
